Organism: Xenopus tropicalis
Source: Alliance of Genome Resources disease annotations
Further genes annotated only to more specific terms: 430
Evidence codes: IEA electronic annotation

Associated genes (36):
- fgf2 (fibroblast growth factor 2): marker via orthology, IEA based on Fgf2 (Rno) | implicated via orthology, IEA based on FGF2 (Hsa)
- edn1 (endothelin 1): implicated via orthology, IEA based on EDN1 (Hsa)
- gja1 (gap junction protein alpha 1): implicated via orthology, IEA based on GJA1 (Hsa)
- il6 (interleukin 6): marker via orthology, IEA based on Il6 (Rno)
- abat (4-aminobutyrate aminotransferase): implicated via orthology, IEA based on Abat (Rno)
- znf850 (zinc finger protein 850): implicated via orthology, IEA based on ZSCAN10 (Hsa)
- fscn2 (fascin actin-bundling protein 2, retinal): implicated via orthology, IEA based on Fscn2 (Mmu)
- arc (activity-regulated cytoskeleton-associated protein): implicated via orthology, IEA based on ARC (Hsa) | marker via orthology, IEA based on Arc (Rno)
- tnf (tumor necrosis factor): marker via orthology, IEA based on Tnf (Rno)
- hoxa2 (homeobox A2): implicated via orthology, IEA based on HOXA2 (Hsa)
- six1 (SIX homeobox 1): implicated via orthology, IEA based on SIX1 (Hsa)
- grin2a (glutamate receptor, ionotropic, N-methyl D-aspartate 2A): marker via orthology, IEA based on Grin2a (Rno)
- foxc1 (forkhead box C1): implicated via orthology, IEA based on FOXC1 (Hsa)
- tlr2 (toll like receptor 2): implicated via orthology, IEA based on TLR2 (Hsa)
- pde5a (phosphodiesterase 5A): implicated via orthology, IEA based on Pde5a (Rno)
- mthfr (methylenetetrahydrofolate reductase (NAD(P)H)): implicated via orthology, IEA based on MTHFR (Hsa)
- il10 (interleukin 10): implicated via orthology, IEA based on Il10 (Rno)
- myo7a (myosin 7a): implicated via orthology, IEA based on ck (Dme)
- ucp3 (uncoupling protein 3 (mitochondrial, proton carrier)): marker via orthology, IEA based on Ucp3 (Rno)
- ucp2 (uncoupling protein 2 (mitochondrial, proton carrier)): marker via orthology, IEA based on Ucp2 (Rno)
- vegfa (vascular endothelial growth factor A): marker via orthology, IEA based on Vegfa (Rno)
- hgf (hepatocyte growth factor): implicated via orthology, IEA based on HGF (Hsa)
- LOC100485927 (toll-like receptor 2 type-2): implicated via orthology, IEA based on TLR2 (Hsa)
- egf (epidermal growth factor): implicated via orthology, IEA based on EGF (Hsa)
- ush1c (USH1 protein network component harmonin): implicated via orthology, IEA based on USH1C (Hsa)
- mtr (5-methyltetrahydrofolate-homocysteine methyltransferase): implicated via orthology, IEA based on MTR (Hsa)
- bdnf (brain-derived neurotrophic factor): marker via orthology, IEA based on BDNF (Hsa); IEA based on Bdnf (Rno)
- slc26a5 (solute carrier family 26 member 5): implicated via orthology, IEA based on SLC26A5 (Hsa)
- fdxr (ferredoxin reductase): implicated via orthology, IEA based on ARH1 (Sce)
- eftud2 (elongation factor Tu GTP binding domain containing 2): implicated via orthology, IEA based on EFTUD2 (Hsa)
- gjb2 (gap junction protein beta 2): implicated via orthology, IEA based on GJB2 (Hsa), GJB6 (Hsa)
- il4r (interleukin 4 receptor): implicated via orthology, IEA based on IL4R (Hsa)
- LOC105948365 (uncharacterized LOC105948365): implicated via orthology, IEA based on IL4R (Hsa)
- tlr9 (toll like receptor 9): implicated via orthology, IEA based on TLR9 (Hsa)
- vegfb (vascular endothelial growth factor B): marker via orthology, IEA based on Vegfa (Rno)
- fgfr1 (fibroblast growth factor receptor 1): implicated via orthology, IEA based on Fgfr1 (Rno)

Disease: auditory system disease
A sensory system disease that is characterized by auditory dysfunction located in the auditory system.
Identifier: DOID:2742
Synonyms: ear and mastoid disease; ear disease; ear diseases; otological disease; otological diseases; otologic disease
Parent terms: is a sensory system disease; is a Otorhinolaryngologic Diseases
Child terms with annotated genes: tarsal-carpal coalition syndrome (1); tympanosclerosis (4); retrocochlear disease (31); inner ear disease (322); external ear disease (4); middle ear disease (90); Congenital Microtia (11); Hearing Disorders (347); Otitis (83)
